Organism: Danio rerio
Source: FishEnrichr library Phenotype GeneRIF Predicted zscore
Set type: genes predicted for the term from their co-expression with genes already linked to it

Genes (61):
atp6v0ca, bhlhe22, bsx, cebpa, cnn2, cntn1b, fabp7a, fgfr2, fn1a, foxo4, gja1b, gna12a, gsk3ba, hspb11, hspb7, igf2b, il6st, itgb1a, jam3b, kank2, lama5, ldb2a, lhx4, loxl3b, lrp2a,
ltbp3, macf1a, mafba, mdka, mmp15a, msna, msrb3, mustn1b, myo1ea, ndrg4, notch3, nppb, nr2f1a, ntn1b, pdgfrb, pgk1, popdc2, ppp2r3a, s1pr1, slc1a2b, slc3a2a, slc4a2a, slc7a7, smad1, sox4a,
spi1b, sptan1, srgap2, tbx2b, tbx5a, tgfb3, tnfrsf1a, tnnt2a, zbtb4, zeb1b, zeb2a

Gene list: trigeminal sensory neuron
